DisGeNET
Organism: Homo sapiens
Source: Enrichr
Each entry lists genes associated with a disease.

CRP, NBR1, MUC16, ESR1, F3, TP53 (Adnexal mass)
KCNJ5, POMC, CYP11B2, PRKAR1A, REN (Adrenal hyperplasia, bilateral)
C4B, MC2R, POMC, CCND1, NR3C1 (Adrenal incidentaloma)
CDKN1C, KCNQ1, KCNQ1OT1, NSD1, IGF2, H19-ICR, H19 (Adrenocortical cytomegaly)
CYP17A1, POR, CYP11A1, CYP11B1, HSD3B2 (Adrenocorticotropic hormone excess)
AIP, CDH23, MEN1, NFKB2, TBX19 (Adrenocorticotropin deficient adrenal insufficiency)
CYP17A1, POR, CYP21A2, CYP11B1, HSD3B2, STAR (Adrenogenital Syndrome)
RET, EFNA3, MIR210, E2F3, BRAF, SLC29A1 (Adult Angiosarcoma)
PTPN1, CD274, CXCL9, TXN, PIK3CD, VEGFA (Adult Classical Hodgkin Lymphoma)
IL17A, CEBPB, COL1A1, IDH1, PDGFB, IGF1, CDC123 (Adult Fibrosarcoma)
IDH1, GDNF, HEY1, IDH2, DTX1, FGFR1, GFOD3P, HES1 (Adult Oligodendroglioma)
NCAM1, ST8SIA2, ST8SIA4, PAX3, FOXO1 (Adult Rhabdomyosarcoma)
FOXP1, ABCB1, PCLAF, EGFR, TP53, MAP2K7, MAPK8IP2, MDM2 (Adult Soft Tissue Sarcoma)
COL17A1, LAMA3, LAMB3, ITGB4, LAMC2 (Adult junctional epidermolysis bullosa (disorder))
GSDMB, CAT, SCGB1A1, CDHR3, HLA-DPB1, ADRB2 (Adult onset asthma)
ALDH5A1, GLRA1, GNAL, TOR1A, KMT2B, PRKRA, THAP1 (Adult-Onset Idiopathic Focal Dystonias)
ALDH5A1, GLRA1, GNAL, TOR1A, KMT2B, PRKRA, THAP1 (Adult-Onset Idiopathic Torsion Dystonias)
GUCY2D, TST, TIMP3, PRPH2, PRPH, IMPG1, BEST1, IMPG2 (Adult-Onset Vitelliform Macular Dystrophy)
ASS1, MAPK8, PPARA, ACOX1, GPD2, CD36, SLC25A13, SPINK1 (Adult-onset citrullinemia type 2)
POMC, BCHE, NHLH2, MC4R, PROX1, NEUROD1 (Adult-onset obesity)
PIK3CA, CDK4, ERBB2, ESR1, EGFR, IGF1R (Advanced breast cancer)
CANT1, SLC35D1, XYLT1, PTH1R, B3GALT6, SETD2 (Advanced ossification of carpal bones)
PRRT2, ADGRV1, KCNQ2, SCN1A, PCDH19 (Afebrile seizure)
MIR137, BDNF, HTR1A, TRIM32, PCDH19, SLC6A3, SLC6A4 (Affective Symptoms)
GALK1, GALT, MIR204, WRN, CFH, SLC22A3, MIR26B, MIR181A2 (After-cataract)
FGF10, UBR1, FGFR3, FGFR2, TP63 (Agenesis of punctum lacrimale)
TGFB1, KIT, IL13, SMPD1, HMOX1, TNFRSF8, MFGE8, H19 (Aggressive Systemic Mastocytosis)
IFIH1, RNASEH2B, TREX1, USP18, ADAR, SAMHD1 (Aicardi-Goutieres Syndrome 2)
GABRB3, JRK, KCNK9, CACNA1A, CACNA2D2, EFHC1, CACNA1H, GABRG2 (Akinetic Petit Mal)
HPS1, RAB27A, RUNX1, AP3D1, DTNBP1, FLI1 (Albinism with hemorrhagic diathesis and pigmented reticuloendothelial cells)
NTRK2, BPIFA1, CAT, ADH1B, AKR1A1, NOS1, CYP2E1 (Alcohol Related Birth Defect)
GABBR1, CNR1, MTHFR, APOE, MPDZ, SLC29A1, SLC6A3 (Alcohol Withdrawal Seizures)
GSTK1, GSTM2, GSTM1, ALDH2, SLCO6A1 (Alcohol-Induced Disorders)
NPR1, ALDH2, ADH1B, NPY, CARTPT, CYP2E1 (Alcohol-Related Disorders)
ALDH2, ADH1B, IGF1, IGF2, IGF1R (Alcoholic Neuropathy)
CAST, ACE, THAS, OXTR, BDNF, ANKK1, DRD2 (Alexithymia)
CLN3, CNA1, VMA21, UBE3A, CYP2C19, NFKB1 (Alkalemia)
ASS1, CPS1, CA5A, ASL, OTC (Alkalosis, Respiratory)
APCS, CYLD, MFT2, ARL13B, HGD, SH2D1A, TNMD (Alkaptonuria)
PLA2G1B, KAT5, PLA2G10, PLA2G2A, PLA2G4A, YWHAZ, PLB1 (Allergic bronchitis)
